Factor: CDK12 (cyclin dependent kinase 12) (part 3 of 3)
Species: Homo sapiens
Database: GTRD 20.06
Method: at least one ChIP-seq meta-cluster of the factor in the promoter, -1000 to +100 bp from the transcription start site

Bound genes, continued:
PDE3B, PDE4A, PDE6D, PDE7A, PDE7B-AS1, PDE8A, PDF, PDGFRA, PDHA1, PDHB, PDHX, PDIA3, PDIA4, PDIA5, PDIK1L, PDK1, PDK2, PDLIM2, PDLIM5, PDPK1, PDS5A, PDSS1, PDXDC1, PDXK, PDZD2,
PDZD8, PDZD9, PEAK1, PEBP1, PEDS1, PEDS1-UBE2V1, PEF1, PELI1, PELI2, PELP1, PELP1-DT, PEMT, PEPD, PER1, PER2, PES1, PET100, PET117, PEX11B, PEX12, PEX13, PEX16, PEX26, PEX3, PEX5,
PFAS, PFDN1, PFDN5, PFDN6, PFKFB2, PFKFB3, PFKFB4, PFKM, PFKP, PFN1, PFN2, PGAM1, PGAM5, PGAP1, PGAP2, PGAP3, PGAP4, PGBD4, PGK1, PGLS-DT, PGM2L1, PGP, PGRMC2, PGS1, PHACTR2,
PHAF1, PHB1, PHB2, PHC3, PHF1, PHF10, PHF12, PHF14, PHF19, PHF21A, PHF21B, PHF23, PHF3, PHF7, PHF8, PHGDH, PHIP, PHKA2, PHKB, PHLDA1, PHLDA2, PHOSPHO2, PHPT1, PHRF1, PHTF2,
PHYKPL, PI16, PI4KB, PIAS1, PIAS2, PICALM, PIDD1, PIERCE1, PIEZO1, PIGA, PIGB, PIGBOS1, PIGC, PIGG, PIGL, PIGO, PIGO-AS1, PIGP, PIGQ, PIGS, PIGT, PIGU, PIGW, PIGX, PIGZ,
PIH1D1, PIH1D2, PIK3CA, PIK3CA-DT, PIK3CB, PIK3CG, PIK3R1, PIK3R2, PIK3R4, PIKFYVE, PIM1, PIN1, PIN1-DT, PINLYP, PIP4K2A, PIP4P2, PIP5KL1, PIPOX, PISD, PITHD1, PITPNA, PITPNB, PITPNC1, PITPNM1, PITRM1,
PITX1, PIWIL4, PJA2, PJVK, PKIA, PKIB, PKIG, PKM, PKMYT1, PKN1, PKN2, PKNOX1, PKP4, PLA2G4D, PLA2G6, PLAA, PLAAT5, PLAC8, PLAG1, PLCG1, PLCL2, PLD2, PLEC, PLEKHA1, PLEKHA2,
PLEKHA8, PLEKHA8P1, PLEKHB1, PLEKHB2, PLEKHF2, PLEKHG2, PLEKHG3, PLEKHG4, PLEKHH1, PLEKHJ1, PLEKHM1, PLEKHM3, PLEKHN1, PLEKHO1, PLEKHO2, PLGRKT, PLK3, PLOD2, PLOD3, PLPBP, PLPP6, PLRG1, PLSCR1, PLXDC1, PLXNA2,
PLXNB1, PM20D2, PMAIP1, PMEL, PMEPA1, PMPCA, PMS1, PMS2, PMS2CL, PMS2P3, PMS2P4, PNKD, PNKP, PNMA1, PNN, PNO1, PNPLA3, PNPLA6, PNPLA8, PNPO, PNPT1, PNRC1, PNRC2, POC1A, POC5,
POFUT3, POFUT4, POGLUT1, POGZ, POLA1, POLA2, POLB, POLD2, POLD3, POLD4, POLDIP2, POLDIP3, POLE, POLE3, POLG, POLG-DT, POLG2, POLH, POLI, POLK, POLR1A, POLR1B, POLR1C, POLR1E, POLR1F,
POLR1H, POLR1HASP, POLR2B, POLR2C, POLR2E, POLR2F, POLR2H, POLR2I, POLR2J4, POLR2K, POLR2L, POLR2M, POLR3B, POLR3C, POLR3D, POLR3E, POLR3K, POM121, POM121C, POM121L2, POMP, POMT1, POMT2, POP4, POP5,
POT1, POU2F1, POU2F2, PPA1, PPA2, PPAN, PPAN-P2RY11, PPARG, PPARGC1B, PPAT, PPCDC, PPCS, PPDPF, PPFIBP1, PPHLN1, PPIA, PPIB, PPID, PPIE, PPIEL, PPIF, PPIH, PPIL2, PPIL3, PPIL4,
PPIL6, PPIP5K2, PPM1A, PPM1B, PPM1D, PPM1F, PPM1G, PPM1K, PPM1K-DT, PPM1L, PPP1CB, PPP1R10, PPP1R11, PPP1R12A, PPP1R12B, PPP1R13B, PPP1R13B-DT, PPP1R14B, PPP1R14B-AS1, PPP1R15A, PPP1R21, PPP1R35, PPP1R35-AS1, PPP1R37, PPP1R3D,
PPP1R3E, PPP1R9B, PPP2CA, PPP2CB, PPP2R1B, PPP2R2D, PPP2R3B, PPP2R3C, PPP2R5A, PPP2R5B, PPP2R5C, PPP2R5E, PPP3CA, PPP3CA-DT, PPP3CB, PPP3CB-AS1, PPP4C, PPP4R1, PPP4R3A, PPP4R3B, PPP4R3B-DT, PPP6C, PPP6R1, PPP6R3, PPRC1,
PPT1, PPT2, PPT2-EGFL8, PRAG1, PRANCR, PRC1, PRCC, PRCP, PRDM10, PRDM10-DT, PRDM11, PRDM15, PRDM2, PRDM4, PRDX1, PRDX6, PREB, PRELID1, PRELID2, PREX1, PRF1, PRIM1, PRIM2, PRIMPOL, PRKAA1,
PRKAB1, PRKAB1-AS1, PRKAB2, PRKACB, PRKAG1, PRKAR1A, PRKCA, PRKCB, PRKCG, PRKCH, PRKD2, PRKDC, PRKRA, PRKRIP1, PRLR, PRMT1, PRMT2, PRMT2IP, PRMT3, PRMT5, PRMT5-DT, PRMT6, PRMT7, PRO1804, PRORP,
PRORSD1P, PROSER1, PROSER3, PRP4K, PRPF18, PRPF19, PRPF3, PRPF31, PRPF38A, PRPF38B, PRPF39-DT, PRPF40A, PRPF40B, PRPF6, PRPSAP1, PRPSAP2, PRR12, PRR29-AS1, PRR3, PRR5, PRR5-ARHGAP8, PRR5L, PRRC1, PRRC2A, PRRC2B,
PRRG2, PRRT1, PRSS27, PRSS3P3, PRUNE1, PRXL2A, PSAT1, PSCA, PSD2-AS1, PSD3, PSEN1, PSENEN, PSIP1, PSMA1, PSMA2P3, PSMA3, PSMA3-AS1, PSMA5, PSMA6, PSMA7, PSMB10, PSMB3, PSMB5, PSMB6, PSMB7,
PSMB8, PSMB9, PSMC1, PSMC2, PSMC3IP, PSMC4, PSMC5, PSMC6, PSMD11, PSMD13, PSMD2, PSMD3, PSMD4, PSMD5, PSMD6, PSMD7, PSMD7-DT, PSMD8, PSMD9, PSME2, PSME3, PSME3IP1, PSME4, PSMF1, PSMG1,
PSMG2, PSMG3, PSMG3-AS1, PSMG4, PSORS1C1, PSPC1, PSPH, PSRC1, PSTK, PTAR1, PTBP1, PTBP3, PTCD1, PTCH1, PTDSS1, PTDSS2, PTEN, PTGER4, PTGES2, PTGES2-DT, PTGES3, PTGR3, PTK2, PTK2B, PTK6,
PTK7, PTP4A1, PTPA, PTPDC1, PTPN1, PTPN11, PTPN12, PTPN14, PTPN18, PTPN2, PTPN21, PTPN22, PTPN23, PTPN23-DT, PTPN6, PTPN9, PTPRA, PTPRE, PTPRF, PTPRK, PTPRM, PTRH2, PTTG1, PTTG1IP, PUF60,
PUM1, PUM2, PUM3, PURA, PURB, PUS1, PUS10, PUS3, PUS7L, PUSL1, PVT1, PXDC1, PXK, PXMP2, PXT1, PXYLP1, PYCR1, PYCR2, PYCR3, PYGB, PYGO2, PYROXD2, PYURF, QARS1, QPCTL,
QRICH1, QSER1, QSOX1, QSOX2, QTGAL, QTMAN, QTRT1, R3HCC1L, R3HDM1, R3HDM2, R3HDM2-DT, R3HDM4, RAB10, RAB11A, RAB11B, RAB11FIP1, RAB11FIP2, RAB14, RAB18, RAB1A, RAB1B, RAB21, RAB22A, RAB23, RAB24,
RAB26, RAB27A, RAB28, RAB29, RAB2A, RAB30, RAB30-DT, RAB33B, RAB35, RAB3D, RAB40B, RAB40C, RAB4B, RAB5A, RAB5B, RAB5C, RAB5IF, RAB8A, RAB8B, RAB9A, RABEP2, RABEPK, RABGAP1, RABGEF1, RABGGTB,
RABIF, RABL3, RAC1, RAC2, RAC3, RACGAP1, RACK1, RAD17, RAD18, RAD21-AS1, RAD23A, RAD23B, RAD51, RAD51-AS1, RAD51AP1, RAD51B, RAD51C, RAD51D, RAD52, RAD54B, RAD54L, RAD9A, RAD9B, RAET1K, RAG2,
RAI1, RALA, RALBP1, RALGAPB, RALGDS, RALY, RAMAC, RAN, RANBP2, RANBP3, RANBP3-DT, RANBP6, RANGAP1, RAP1GAP2, RAP2A, RAP2B, RAP2C, RAP2C-AS1, RAPGEF1, RAPGEF3, RARA, RARS1, RASA2, RASAL3, RASGEF1B,
RASGRP1, RASGRP2, RASGRP4, RASIP1, RASL10A, RASSF1, RASSF1-AS1, RASSF4, RASSF5, RAVER1, RB1CC1, RBAK, RBAK-RBAKDN, RBBP4, RBBP5, RBBP6, RBBP8, RBBP9, RBFA, RBFOX2, RBIS, RBL1, RBM12, RBM12B, RBM12B-DT,
RBM14, RBM14-RBM4, RBM15, RBM15-AS1, RBM15B, RBM17, RBM19, RBM22, RBM25, RBM26, RBM26-AS1, RBM27, RBM27-POU4F3, RBM28, RBM3, RBM33, RBM33-DT, RBM34, RBM39, RBM4, RBM42, RBM45, RBM4B, RBM6, RBM7,
RBMS1, RBPJ, RBSN, RC3H1, RC3H1-DT, RC3H2, RCAN1, RCAN3, RCBTB2, RCC1, RCCD1, RCE1, RCHY1, RCN1, RCOR1, RCOR2, RCOR3, RDH11, RDM1, RDM1P5, RECK, RECQL, RECQL4, REEP5, REEP6,
REG4, REL, REL-DT, RELL1, RELL2, RELT, REPS1, RER1, RERE, REST, RETREG2, REV1, REV3L, REXO2, REXO4, RFC2, RFC3, RFC4, RFFL, RFK, RFT1, RFTN1, RFWD3, RFX1, RFX2,
RFX3, RFX5, RFX5-AS1, RFX7, RFXANK, RGL1, RGL2, RGL4, RGMB-AS1, RGP1, RGPD8, RGS10, RGS12, RGS14, RGS2, RGS5, RGS9, RHBDD2, RHBDD3, RHBDF1, RHCE, RHEB, RHEX, RHNO1, RHOA,
RHOBTB3, RHOC, RHOF, RHOG, RHOH, RHOQ, RHOT1, RHOT2, RHPN1, RHPN1-AS1, RIC8A, RIC8B, RILPL2, RIMKLA, RIMKLB, RIMOC1, RIMS3, RING1, RINL, RINT1, RIOK2, RIPK1, RIPK2, RIPOR2, RIT1,
RITA1, RLF, RLIG1, RMI1, RMI2, RMND1, RMND5B, RMP24, RMP64, RN7SK, RN7SKP114, RN7SKP175, RN7SKP192, RN7SKP62, RN7SL1, RN7SL525P, RN7SL688P, RN7SL692P, RN7SL832P, RNA5S17, RNA5SP146, RNA5SP174, RNA5SP21, RNA5SP283, RNA5SP45,
RNA5SP492, RNA5SP60, RNASE11, RNASE4, RND3, RNF103, RNF103-CHMP3, RNF11, RNF115, RNF121, RNF123, RNF130, RNF138, RNF139, RNF139-DT, RNF14, RNF141, RNF144A, RNF145, RNF149, RNF157-AS1, RNF166, RNF167, RNF168, RNF169,
RNF181, RNF185, RNF19A, RNF20, RNF213-AS1, RNF216, RNF220, RNF227, RNF25, RNF31, RNF32, RNF32-DT, RNF34, RNF38, RNF40, RNF41, RNF43, RNF44, RNF6, RNF8, RNGTT, RNPEPL1, RNPS1, RNU1-38P, RNU1-8P,
RNU2-17P, RNU4ATAC18P, RNU5A-1, RNU5A-8P, RNU5E-4P, RNU6-1, RNU6-1177P, RNU6-1237P, RNU6-1276P, RNU6-1306P, RNU6-2, RNU6-403P, RNU6-653P, RNU6-849P, RNU6-883P, RNU6-9, RNU6ATAC, RNU6ATAC32P, RNU7-1, RNU7-27P, RNVU1-21, RNVU1-26, RNVU1-3, RNVU1-4, RNY1,
RNY4, RO60, ROBO3, ROCK1, ROCK2, ROM1, ROMO1, ROPN1L, RORA, RORA-AS1, ROSSALIND, RP9, RPA1, RPAIN, RPAP1, RPAP2, RPE, RPF1, RPF2, RPIA, RPL10, RPL10A, RPL11, RPL12, RPL13,
RPL13A, RPL13AP27, RPL13P5, RPL14, RPL15, RPL17, RPL17-C18orf32, RPL18, RPL18A, RPL19, RPL21, RPL22, RPL22L1, RPL23, RPL23A, RPL23AP79, RPL24, RPL26, RPL26L1, RPL26L1-AS1, RPL27, RPL27A, RPL28, RPL29, RPL3,
RPL30, RPL31, RPL32, RPL32P22, RPL34, RPL34-DT, RPL36, RPL36AL, RPL37, RPL37A, RPL37A-DT, RPL4, RPL41, RPL5, RPL6, RPL7, RPL7A, RPL7L1, RPL8, RPL8P5, RPL9, RPLP0P12, RPLP1, RPLP2, RPN2,
RPP25L, RPP38, RPP38-DT, RPPH1, RPRD1A, RPRD2, RPS10, RPS11, RPS12, RPS13, RPS14, RPS15A, RPS15AP1, RPS16, RPS18, RPS19, RPS19BP1, RPS2, RPS20, RPS20P28, RPS21, RPS21-DT, RPS24, RPS25, RPS25P7,
RPS26, RPS27, RPS27A, RPS29, RPS3, RPS3A, RPS4X, RPS4XP16, RPS4Y1, RPS5, RPS6, RPS6KA1, RPS6KA4, RPS6KA5, RPS6KB2, RPS6P17, RPS7, RPS8, RPS9, RPSA, RPSAP31, RPTOR, RPUSD4, RRAGA, RRAGC,
RRAGC-DT, RRBP1, RREB1, RRM2, RRN3, RRP1, RRP12, RRP15, RRP1B, RRP7A, RRP7BP, RRP8, RRP9, RRS1, RRS1-DT, RSBN1, RSBN1L, RSF1, RSL24D1, RSPH1, RSPH1-DT, RSPH14, RSPH3, RSPRY1, RSRC1,
RSRC2, RSRP1, RSU1, RTCB, RTEL1, RTEL1-TNFRSF6B, RTF1, RTF2, RTKN2, RTL10, RTL6, RTN1, RTN3, RTN4, RTRAF, RTTN, RUBCN, RUBCNL, RUFY2, RUFY4, RUSC1, RUVBL1, RUVBL2, RWDD4, RXRB,
RXYLT1, RYK, S100A1, S100A10, S100A11, S100A13, S100A2, S100A5, S100PBP, S100Z, S1PR1, S1PR3, SAC3D1, SACK1D, SACK1E, SACK1F, SACS, SAE1, SAFB, SAMD10, SAMD11, SAMD15, SAMD4A, SAMD4B, SAMD8,
SAMM50, SAMSN1, SAP18, SAP30, SAP30-DT, SAP30L, SAR1A, SAR1B, SARAF, SARNP, SART1, SART3, SASS6, SAT1, SAT1-DT, SAT2, SATB1, SATB2, SAV1, SAXO1, SAXO2, SAXO6, SAYSD1, SBDS, SBDSP1,
SBF1, SBK1, SBNO1, SBNO1-AS1, SCAANT1, SCAF1, SCAF11, SCAF4, SCAF8, SCAI, SCAMP3, SCAMP4, SCAMP5, SCAND3, SCAND3-AS1, SCAP, SCAPER, SCARB1, SCARNA13, SCARNA17, SCARNA2, SCAT1, SCD, SCFD1, SCFD2,
SCG2, SCIRT, SCLT1, SCMH1, SCMH1-DT, SCN2A, SCN3A, SCO1, SCO2, SCOC, SCP2, SCRIB, SCRN1, SCRN3, SCYL2, SCYL3, SDAD1, SDCBP, SDCBP2, SDCBP2-AS1, SDCCAG8, SDE2, SDF2, SDHA, SDHAF3,
SDHAF4, SDHAP3, SDHC, SDHD, SDK2, SDR39U1, SEC11A, SEC13, SEC14L2, SEC16A, SEC22A, SEC22B, SEC22C, SEC23A, SEC24A, SEC24B, SEC24B-AS1, SEC24C, SEC31A, SEC31B, SEC61A1, SEC61A2, SEC61G, SEC61G-DT, SEC62,
SEC63, SECISBP2, SECISBP2L, SEH1L, SEL1L3, SELENOF, SELENOH, SELENOI, SELENOOLP, SELENOS, SELENOT, SELENOW, SELL, SELPLG, SEMA3B, SEMA3G, SEMA4D, SEMA5B, SEMA7A, SENP1, SENP2, SENP5, SENP6, SENP8, SEPTIN1,
SEPTIN11, SEPTIN2, SEPTIN4-AS1, SEPTIN5, SEPTIN7, SEPTIN7-DT, SEPTIN7P13, SEPTIN7P2, SEPTIN9, SERAC1, SERBP1, SERF2, SERINC4, SERINC5, SERP1, SERPINB6, SERPINB8, SERPINI1, SERTAD3, SERTAD3-AS1, SESN1, SET, SETD1A, SETD2, SETD3,
SETD4, SETD5, SETD6, SETD9, SETDB1, SETMAR, SF1, SF3A1, SF3A2, SF3A3, SF3B1, SF3B2, SF3B3, SF3B4, SF3B5, SF3B6, SFI1, SFMBT1, SFPQ, SFR1, SFT2D1, SFT2D2, SFT2D3, SFTA2, SFXN1,
SFXN2, SFXN4, SFXN5, SGK1, SGK3, SGMS1, SGO1, SGO2, SGPL1, SGSM2, SGTA, SH2B1, SH2B3, SH2D2A, SH2D5, SH2D6, SH2D7, SH3BP1, SH3BP2, SH3BP4, SH3BP5, SH3BP5L, SH3GL1, SH3GL3, SH3GLB1,
SH3KBP1, SH3RF2, SH3TC1, SH3YL1, SHARPIN, SHB, SHBG, SHC1, SHC4, SHF, SHISA2, SHISA5, SHLD2, SHLD3, SHMT2, SHOC2, SHPRH, SHQ1, SIAE, SIAH1, SIK2, SIKE1, SIL1, SIN3A, SINHCAF,
SIPA1, SIRAL2, SIRT1, SIRT3, SIRT4, SIRT5, SIRT6, SIRT7, SIVA1, SIX5, SIX6, SKA3, SKIC3, SKIDA1, SKIL, SKP1, SKP2, SLA, SLAIN2, SLAMF6, SLBP, SLC12A2, SLC12A2-DT, SLC12A4, SLC12A6,
SLC12A9, SLC12A9-AS1, SLC16A1, SLC16A13, SLC16A6, SLC16A7, SLC16A9, SLC17A5, SLC18B1, SLC19A1, SLC1A4, SLC1A5, SLC20A2, SLC22A14, SLC24A1, SLC25A10, SLC25A11, SLC25A14, SLC25A16, SLC25A17, SLC25A19, SLC25A20, SLC25A21, SLC25A22, SLC25A23,
SLC25A24, SLC25A25, SLC25A28, SLC25A29, SLC25A32, SLC25A37, SLC25A4, SLC25A40, SLC25A42, SLC25A44, SLC25A45, SLC25A46, SLC25A51, SLC26A2, SLC26A6, SLC27A5, SLC28A2-AS1, SLC29A1, SLC29A2, SLC29A3, SLC2A1, SLC2A1-DT, SLC2A11, SLC2A3, SLC2A4,
SLC2A4RG, SLC2A9, SLC30A5, SLC30A6, SLC30A6-DT, SLC30A7, SLC30A9, SLC31A1, SLC33A1, SLC33A2, SLC34A1, SLC35A1, SLC35A2, SLC35A3, SLC35A5, SLC35B2, SLC35D1, SLC35E1, SLC35F5, SLC35F6, SLC35G1, SLC35G2, SLC35H1, SLC36A4, SLC38A1,
SLC38A2, SLC38A4-AS1, SLC38A6, SLC39A1, SLC39A11, SLC39A13, SLC39A3, SLC39A7, SLC39A8, SLC39A9, SLC3A2, SLC40A1, SLC43A1, SLC44A1, SLC48A1, SLC49A4, SLC4A1AP, SLC4A2, SLC4A5, SLC4A7, SLC4A8, SLC50A1, SLC52A2, SLC5A6, SLC60A1,
SLC60A2, SLC60A2-DT, SLC61A1, SLC66A1, SLC66A3, SLC67A2, SLC6A6, SLC71A3P, SLC75A1, SLC7A5, SLC7A5P1, SLC7A6, SLC7A6OS, SLC7A7, SLC7A8, SLC8A2, SLC9A1, SLC9A3-OT1, SLC9A4, SLC9A8, SLC9B1, SLCO4A1, SLF1, SLFN5, SLIRP,
SLIRP-OT1, SLMAP, SLTM, SLU7, SLX4, SLX9, SMAD2, SMAD5, SMAD7, SMAP2, SMARCA2, SMARCA4, SMARCB1, SMARCC1, SMARCC2, SMARCD2, SMARCE1P5, SMC3, SMC4, SMC5, SMCHD1, SMCO4, SMG1P1, SMG1P3, SMG1P5,
SMG5, SMG6, SMG7, SMG7-AS1, SMG8, SMG9, SMIM12, SMIM13, SMIM14, SMIM14-DT, SMIM15, SMIM19, SMIM2-AS1, SMIM26, SMIM29, SMIM7, SMKR1, SMNDC1, SMO, SMOC1, SMPD2, SMTN, SMU1, SMURF1, SMURF2,
SMYD3, SMYD4, SNAI1, SNAI3-AS1, SNAP23, SNAP47, SNAPC2, SNAPC3, SNAPC4, SNAPC5, SNAPC5P1, SND1, SNF8, SNHG1, SNHG10, SNHG11, SNHG12, SNHG16, SNHG17, SNHG19, SNHG21, SNHG25, SNHG29, SNHG3, SNHG32,
SNHG4, SNHG5, SNHG8, SNIP1, SNORA13, SNORA14B, SNORA16A, SNORA21, SNORA24, SNORA26, SNORA3A, SNORA44, SNORA48, SNORA50C, SNORA57, SNORA64, SNORA71D, SNORA73A, SNORA78, SNORA7A, SNORA84, SNORD10, SNORD100, SNORD101, SNORD104,
SNORD12C, SNORD15A, SNORD1C, SNORD2, SNORD25, SNORD26, SNORD27, SNORD3J, SNORD42B, SNORD43, SNORD45A, SNORD45C, SNORD46, SNORD48, SNORD49A, SNORD50B, SNORD54, SNORD55, SNORD58A, SNORD58B, SNORD59A, SNORD60, SNORD95, SNRK, SNRNP200,
SNRNP25, SNRNP27, SNRNP35, SNRNP40, SNRNP48, SNRNP70, SNRPA1-DT, SNRPB, SNRPD1, SNRPD2, SNRPD3, SNRPE, SNRPF, SNRPF-DT, SNRPG, SNTA1, SNTB1, SNTB2, SNTG2, SNU13, SNUPN, SNW1, SNX1, SNX11, SNX13,
SNX14, SNX16, SNX17, SNX18, SNX2, SNX27, SNX30, SNX30-DT, SNX4, SNX6, SNX8, SOBP, SOCS1, SOCS4, SOCS7, SOD2, SORBS3, SORL1, SOS1, SOS2, SOX13, SOX2-OT, SOX6, SP1, SP100,
SP140L, SP2, SP3, SP7, SPA17, SPACA5, SPACA9, SPAG1, SPAG4, SPAG7, SPAG8, SPAG9, SPATA1, SPATA13, SPATA2, SPATA20, SPATA24, SPATA41, SPATA7, SPATC1L, SPATS2, SPC24, SPC25, SPCS1, SPCS2,
SPCS3, SPDL1, SPECC1L, SPECC1L-ADORA2A, SPEN, SPEN-AS1, SPG11, SPG21, SPHK2, SPICE1, SPIDR, SPINK4, SPINT2, SPIRE2, SPMIP4, SPN, SPNS1, SPNS3, SPOCK1, SPON2, SPOP, SPOUT1, SPPL2A, SPPL2B, SPPL3,
SPRED1, SPRED2, SPRTN, SPRY1, SPRY4, SPRYD3, SPRYD4, SPSB1, SPSB3, SPSB4, SPTAN1, SPTBN1, SPTLC1, SPTY2D1, SQLE, SQLE-DT, SQSTM1, SRA1, SRBD1, SRCAP, SRCAP-AS1, SRD5A1, SRD5A3-AS1, SREBF1, SREBF2,
SREK1, SREK1IP1, SRF, SRFBP1, SRGAP1, SRGAP3, SRGN, SRI, SRP14, SRP14-DT, SRP19, SRP54, SRP72, SRP9, SRPK1, SRPK2, SRPRA, SRPRB, SRR, SRRD, SRRM1, SRRM2, SRRM2-AS1, SRRM3, SRRT,
SRSF10, SRSF11, SRSF2, SRSF4, SRSF5, SRSF7, SRSF9, SS18, SS18L1, SSB, SSBP1, SSBP2, SSH2, SSNA1, SSR3, SSR4P1, SSU72, SSU72-AS1, SSX2IP, ST13, ST18, ST20, ST20-MTHFS, ST3GAL1, ST3GAL2,
ST3GAL3, ST3GAL4, ST3GAL5, ST3GAL6, ST6GALNAC6, ST7-OT4, ST7L, STAC, STAG1, STAG2, STAG3L3, STAG3L5P, STAM-DT, STAP2, STARD3, STARD3NL, STARD5, STARD7, STAT1, STAT5A, STAT6, STAU2, STEAP1, STIL, STIM1,
STIP1, STK10, STK11, STK16, STK17A, STK17B, STK3, STK32C, STK35, STK36, STK4-DT, STKLD1, STMN3, STMP1, STN1, STOML1, STOML2, STPG1, STPG4, STRADB, STRAP, STRIP1, STRIP2, STRN4, STT3A,
STT3A-AS1, STT3B, STX12, STX16, STX16-NPEPL1, STX18, STX18-AS1, STX3, STX5, STX5-DT, STX6, STXBP1, STXBP2, STXBP3, STXBP4, STXBP5, STXBP5-AS1, STYXL1, SUB1, SUCLG1, SUCLG2, SUCLG2-DT, SUCO, SUDS3, SUGCT,
SUGP1, SUGP2, SUGT1, SUGT1-DT, SUGT1P3, SULF2, SULT6B1, SUMF2, SUMO2, SUMO3, SUN2, SUOX, SUPT3H, SUPT5H, SUPT6H, SUPT7L, SUSD4, SUSD5, SUSD6, SUV39H2, SUZ12, SVIP, SVOP, SWI5, SWSAP1,
SYCE2, SYCP2, SYDE2, SYF2, SYMPK, SYNCRIP, SYNE1, SYNGAP1, SYNGR4, SYNJ2, SYP, SYPL1, SYS1, SYS1-DBNDD2, SYT7, SYVN1, SZRD1, SZT2, TAB1, TACC1, TACC3, TACO1, TADA1, TADA2A, TADA3,
TAF10, TAF12, TAF13, TAF15, TAF1B, TAF1C, TAF1D, TAF2, TAF3, TAF4, TAF4B, TAF5, TAF5L, TAF6, TAF6L, TAF9, TAFA2, TAGAP, TAGAP-AS1, TAGLN2, TALDO1, TAMALIN, TAMM41, TANK, TAOK1,
TAOK2, TAP2, TAPBPL, TAPT1, TAPT1-AS1, TARBP2, TARDBP, TARID, TARS1, TARS2, TARS3, TAS1R1, TASOR2, TASP1, TAT-AS1, TATDN1, TATDN2, TATDN3, TAX1BP1, TAX1BP3, TBC1D10A, TBC1D13, TBC1D14, TBC1D15, TBC1D16,
TBC1D17, TBC1D19, TBC1D20, TBC1D22A, TBC1D22B, TBC1D23, TBC1D24, TBC1D4, TBC1D5, TBC1D8, TBC1D8-AS1, TBCA, TBCB, TBCC, TBCCD1, TBCD, TBCEL, TBK1, TBL1X, TBL1XR1, TBL2, TBL3, TBP, TBPL1, TBX1,
TBX20, TBX6, TBXAS1, TCAIM, TCEA1, TCEA2, TCEANC2, TCF12, TCF19, TCF25, TCF3, TCF7, TCF7L2, TCHP, TCOF1, TCP1, TCTA, TCTN3, TDG, TDP1, TDP2, TDRD3, TDRD7, TDRKH, TDRKH-AS1,
TEAD1, TEAD4, TECPR1, TECPR2, TECR, TEDC1, TEDC2, TEFM, TELO2, TENT2, TENT4A, TENT5C-DT, TEP1, TEPSIN, TERF1, TERF2, TESC, TESK1, TESK2, TESMIN, TESPA1, TEX10, TEX14, TEX2, TEX22,
TEX261, TEX264, TEX30, TEX38, TEX9, TFAM, TFAP2A, TFAP2C, TFAP2E-AS1, TFB1M, TFB2M, TFIP11, TFIP11-DT, TFPT, TG, TGFB1, TGFBR1, TGFBR2, TGIF1, TGIF2, TGIF2-RAB5IF, TGOLN2, TGS1, THAP1, THAP10,
THAP12, THAP2, THAP4, THAP5, THAP6, THAP9, THAP9-AS1, THBS1, THBS3-AS1, THEM4, THEMIS, THG1L, THOC1, THOC6, THRAP3, THSD4, THTPA, THUMPD1, THUMPD2, THUMPD3, THUMPD3-AS1, THYN1, TIA1, TIAL1, TIAM1,
TICAM1, TICRR, TIFA, TIGD1, TIGD4, TIGD5, TIGD6, TIGIT, TIMM21, TIMM23B, TIMM29, TIMM44, TIMM50, TIMM8B, TIMM9, TIMMDC1, TINAGL1, TINF2, TIPARP, TIPIN, TIPRL, TJP2, TJP3, TK2, TKFC,
TKT, TLCD1, TLCD3A, TLCD3B, TLE1, TLE3, TLE4, TLE5, TLE6, TLK1, TLK2, TLN1, TLN2, TLR9, TM4SF19-AS1, TM7SF2, TM7SF3, TM9SF1, TMA16, TMA7, TMBIM4, TMBIM6, TMC4, TMC7, TMCC2,
TMCO1, TMED1, TMED2, TMED4, TMED5, TMED7, TMED7-TICAM2, TMED8, TMED9, TMEM101, TMEM102, TMEM106A, TMEM106C, TMEM109, TMEM109-DT, TMEM116, TMEM120B, TMEM121, TMEM123, TMEM123-DT, TMEM127, TMEM128, TMEM129, TMEM131L, TMEM132B,
TMEM134, TMEM135, TMEM138, TMEM143, TMEM145, TMEM14A, TMEM14B, TMEM14B-DT, TMEM14C, TMEM165, TMEM167A, TMEM167B, TMEM168, TMEM170A, TMEM170B, TMEM175, TMEM179B, TMEM18, TMEM182, TMEM184B, TMEM184C, TMEM185B, TMEM186, TMEM187, TMEM198,
TMEM198B, TMEM201, TMEM203, TMEM205, TMEM208, TMEM217, TMEM218, TMEM222, TMEM223, TMEM229B, TMEM230, TMEM232, TMEM234, TMEM237, TMEM242, TMEM243, TMEM248, TMEM25, TMEM250, TMEM256, TMEM258, TMEM259, TMEM263, TMEM263-DT, TMEM266,
TMEM267, TMEM272, TMEM30A-DT, TMEM35B, TMEM39A, TMEM39B, TMEM41A, TMEM41B, TMEM43, TMEM50B, TMEM59, TMEM63A, TMEM63B, TMEM68, TMEM69, TMEM70, TMEM79, TMEM87A, TMEM87B, TMEM91, TMEM94, TMEM97, TMEM9B, TMF1, TMOD2,
TMOD4, TMPOP2, TMPPE, TMSB4X, TMTC2, TMTC4, TMUB2, TMX2, TMX2-CTNND1, TMX3, TNFAIP3, TNFRSF10B, TNFRSF10B-AS1, TNFRSF10C, TNFRSF11B, TNFRSF1A, TNFRSF21, TNFRSF8, TNFSF9, TNIP1, TNK1, TNKS, TNKS2-DT, TNPO1, TNPO2,
TNPO3, TNRC6A, TNRC6B, TOB2, TOE1, TOGARAM1, TOLLIP, TOLLIP-DT, TOMM20, TOMM22, TOMM34, TOMM40, TOMM40L, TOMM5, TOMM7, TOMM70, TOP1MT, TOP2B, TOP3B, TOP6BL, TOPBP1, TOR1AIP1, TOR1AIP2, TOR1B, TOR2A,
TOX-DT, TOX2, TP53, TP53BP1, TP53BP2, TP53I11, TP53I13, TP53I3, TP53INP1, TP53RK, TP53TG1, TP53TG5, TPD52, TPD52L2, TPGS2, TPI1, TPI1P2, TPK1, TPM1, TPM3, TPM3P9, TPM4, TPMT, TPP2, TPR,
TPRA1, TPRKB, TPRN, TPST2, TPT1, TRA2A, TRA2B, TRABD, TRABD2B, TRADD, TRAF3, TRAF3IP2, TRAF3IP2-AS1, TRAF3IP3, TRAF4, TRAF7, TRAFD1, TRAIP, TRAK2, TRAM1, TRAM2, TRAM2-AS1, TRAP1, TRAPPC10, TRAPPC11,
TRAPPC12, TRAPPC13, TRAPPC2L, TRAPPC3, TRAPPC4, TRAPPC5, TRAPPC6A, TRAPPC6B, TRAPPC8, TRAPPC9, TRAT1, TRAV10, TRAV12-2, TRAV12-3, TRAV13-1, TRAV18, TRAV8-4, TRBJ2-1, TRBJ2-2, TRBJ2-2P, TRBJ2-3, TRBJ2-4, TRBV13, TRBV8-1, TRBV9,
TRCR1, TRDMT1, TRERF1, TREX1, TRGV2, TRIAP1, TRIB1, TRIB2, TRIB3, TRIM11, TRIM13, TRIM15, TRIM16, TRIM2, TRIM23, TRIM24, TRIM25, TRIM27, TRIM28, TRIM3, TRIM33, TRIM35, TRIM37, TRIM38, TRIM39,
TRIM4, TRIM41, TRIM56, TRIM59, TRIM65, TRIM9, TRIP10, TRIP12, TRIP13, TRIP4, TRIR, TRIT1, TRMO, TRMT1, TRMT10B, TRMT10C, TRMT11, TRMT13, TRMT2A, TRMT2B, TRMT44, TRMT5, TRMT6, TRMT61A, TRMT61B,
TRMU, TRNT1, TROAP, TRPC4AP, TRPM8, TRPS1, TRPT1, TRUB1, TRUB2, TSACC, TSC22D1, TSEN15, TSEN34, TSFM, TSG101, TSGA10, TSHR, TSHZ1, TSLIG1, TSLIG2, TSLIG3B, TSLIG3C, TSN, TSNAX, TSNAX-DISC1,
TSNAX-DT, TSPAN10, TSPAN15, TSPAN19, TSPAN31, TSPAN4, TSPAN5, TSPOAP1, TSPOAP1-AS1, TSPYL4, TSPYL5, TSR1, TSR3, TSSC4, TSSK6, TST, TSTD2, TSTD3, TTBK2, TTC1, TTC13, TTC14, TTC14-DT, TTC21B, TTC23,
TTC23L, TTC23L-AS1, TTC24, TTC28, TTC3, TTC31, TTC32, TTC33, TTC36-AS1, TTC4, TTC41P, TTC5, TTC8, TTC9C, TTF1, TTF2, TTI2, TTK, TTL, TTLL1, TTLL11, TTLL12, TTLL5, TTLL6, TTYH3,
TUBA1A, TUBA1B, TUBA1C, TUBA4A, TUBB2A, TUBB3, TUBB4B, TUBD1, TUBG2, TUBGCP3, TUBGCP4, TUBGCP6, TUFM, TUG1, TULP3, TULP4, TUSC3, TUT1, TUT4, TUT7, TVP23B, TVP23C, TVP23C-CDRT4, TWF2, TWNK,
TWSG1, TWSG1-DT, TXK, TXLNA, TXN, TXN2, TXNDC11, TXNDC12, TXNDC15, TXNDC17, TXNDC9, TXNIP, TXNL1, TXNL4A, TXNRD1, TXNRD2, TYK2, TYSND1, TYW1, TYW1B, TYW2, TYW3, TYW5, TZMP1, U2AF1L4,
U2AF2, U2SURP, U2SURP-AS1, U47924.2, UACA, UAP1, UBA3, UBA5, UBAC1, UBAC2, UBAC2-AS1, UBALD1, UBALD2, UBAP1, UBAP2, UBAP2L, UBASH3B, UBB, UBC, UBE2A, UBE2B, UBE2D1, UBE2D2, UBE2D3, UBE2E1,
UBE2E2, UBE2E2-DT, UBE2E3, UBE2F, UBE2F-SCLY, UBE2G2, UBE2H, UBE2I, UBE2K, UBE2L5, UBE2L6, UBE2M, UBE2N, UBE2Q1, UBE2Q2P1, UBE2R2, UBE2T, UBE2V1, UBE2W, UBE3A, UBE3B, UBE3D, UBE4A, UBE4B, UBIAD1,
UBL7, UBL7-DT, UBN1, UBN2, UBOX5, UBP1, UBQLN1, UBQLN1-AS1, UBQLN2, UBQLN4, UBR1, UBR3, UBR4, UBR5, UBR7, UBTD1, UBTD2, UBTF, UBXN11, UBXN2B, UBXN4, UBXN6, UBXN7-AS1, UCHL3, UCHL5,
UCKL1, UCP2, UFM1, UFSP1, UGCG, UGDH, UGDH-AS1, UGGT2, UGP2, UHRF1, UHRF2, UIMC1, ULBP1, ULK3, ULK4, UMPS, UNC13D, UNC50, UNC5A, UNC5B, UNKL-AS1, UPF1, UPF2, UPP1, UQCC1,
UQCC2, UQCC3, UQCC4, UQCC5, UQCC6, UQCR11, UQCRB, UQCRB-AS1, UQCRC1, UQCRC2, UQCRFS1-DT, UQCRH, UQCRQ, URB1, URM1, UROD, UROS, USB1, USE1, USF1, USF2, USO1, USP1, USP11, USP12,
USP13, USP14, USP15, USP19, USP20, USP21, USP22, USP24, USP25, USP3, USP3-AS1, USP30, USP32, USP33, USP34, USP34-DT, USP37, USP39, USP4, USP40, USP42, USP44, USP45, USP47, USP48,
USP49, USP5, USP54, USP6NL, USP7, USP7-AS1, USP8, USPL1, UTP14A, UTP15, UTP18, UTP20, UTP23, UTP25, UTP3, UTP4, UTRN, UVRAG, UVSSA, UXS1, VAMP1, VAMP8, VAPA, VAPB, VARS1,
VARS2, VASP, VAV1, VAV2, VAV3, VAV3-AS1, VCF1, VCF2, VCP, VCPKMT, VDAC1, VDAC2, VDAC3, VEGFA, VEZF1, VGF, VGLL3, VHL, VIM, VIM-AS1, VIPAS39, VIPR2, VIRMA, VIRMA-DT, VKORC1,
VKORC1L1, VMA12, VMA22, VMP1, VOPP1, VPS11, VPS13A, VPS13B, VPS13B-DT, VPS13C, VPS16, VPS25, VPS26B, VPS26C, VPS28, VPS29, VPS33B, VPS33B-DT, VPS35, VPS35L, VPS36, VPS37A, VPS37B, VPS39, VPS41,
VPS45, VPS4A, VPS4B, VPS50, VPS51, VPS52, VPS53, VPS72, VPS9D1, VPS9D1-AS1, VRK3, VSIG10, VSIG10L, VSIR, VTA1, VTI1A, VWA5A, VWA8, VWA8-AS1, WAC, WAPL, WARS1, WARS2, WASF1, WASF2,
WASHC2A, WASHC4, WASHC5, WBP1, WBP2, WBP4, WDHD1, WDPCP, WDR1, WDR11, WDR11-DT, WDR17, WDR19, WDR20, WDR24, WDR25, WDR26, WDR27, WDR3, WDR31, WDR36, WDR37, WDR4, WDR41, WDR43,
WDR45B, WDR46, WDR47, WDR48, WDR5, WDR53, WDR55, WDR59, WDR5B, WDR5B-DT, WDR6, WDR70, WDR74, WDR75, WDR76, WDR77, WDR81, WDR82, WDR83, WDR83OS, WDR89, WDR90, WEE1, WEE2-AS1, WFDC3,
WHAMM, WHR1, WIZ, WNK1, WNT1, WNT10A, WNT2B, WRAP53, WRNIP1, WSB1, WSB2, WTAP, WWP1, WWTR1, WWTR1-AS1, XAB2, XAF1, XBP1, XKR5, XKR9, XNDC1N, XPC, XPNPEP1, XPNPEP3, XPO1,
XPO4, XPO6, XPO7, XPOT, XPR1, XRCC1, XRCC3, XRCC4, XRCC5, XRCC6, XRN1, XRRA1, XTBD1, XXYLT1, XYLB, YAE1, YAE1-DT, YAP1, YAP1-DT, YARS1, YBEY, YBX1, YBX3, YES1, YIPF2,
YIPF3, YIPF5, YJU2, YJU2B, YKT6, YLPM1, YME1L1, YOD1, YPEL2, YRDC, YTHDC1, YTHDC2, YTHDF2, YTHDF3, YWHAE, YWHAG, YWHAH, YWHAQ, YWHAZ, YY1, YY1AP1, Y_RNA, Z82214.1, Z93930.2, Z97198.1,
Z97653.1, Z98752.4, Z99774.1, ZAP70, ZAR1L, ZBBX, ZBED11, ZBED3, ZBED3-AS1, ZBED4, ZBED5, ZBED5-AS1, ZBED6, ZBED8L, ZBTB1, ZBTB10, ZBTB11, ZBTB11-AS1, ZBTB17, ZBTB2, ZBTB20, ZBTB20-AS4, ZBTB21, ZBTB22, ZBTB25,
ZBTB3, ZBTB35, ZBTB37, ZBTB4, ZBTB40, ZBTB41, ZBTB44, ZBTB44-DT, ZBTB45, ZBTB48, ZBTB49, ZBTB6, ZBTB9, ZC3H10, ZC3H12A, ZC3H13, ZC3H14, ZC3H15, ZC3H3, ZC3H4, ZC3H6, ZC3H7A, ZC3H7B, ZC3H8, ZC3HAV1,
ZC3HAV1L, ZC3HC1, ZCCHC10, ZCCHC14, ZCCHC17, ZCCHC2, ZCCHC4, ZCCHC7, ZCCHC8, ZCCHC9, ZCRB1, ZCWPW1, ZDBF2, ZDHHC12, ZDHHC13, ZDHHC17, ZDHHC18, ZDHHC20P1, ZDHHC21, ZDHHC3, ZDHHC4, ZDHHC5, ZDHHC6, ZDHHC7, ZEB1,
ZEB1-AS1, ZER1, ZFAND1, ZFAND2A, ZFAND2A-DT, ZFAND2B, ZFAND3, ZFAND3-DT, ZFAND5, ZFAND6, ZFAS1, ZFAT, ZFC3H1, ZFHX2, ZFHX3-AS1, ZFP1, ZFP14, ZFP30, ZFP36, ZFP36L1, ZFP62, ZFP64, ZFP69B, ZFP82, ZFP90,
ZFP91, ZFPL1, ZFPM2, ZFR, ZFTRAF1, ZFYVE19, ZFYVE21, ZFYVE26, ZFYVE9, ZGPAT, ZGRF1, ZHX1, ZHX1-C8orf76, ZHX2, ZHX3, ZKSCAN1, ZKSCAN3, ZKSCAN4, ZKSCAN5, ZKSCAN8, ZMAT3, ZMAT5, ZMIZ1, ZMIZ1-AS1, ZMIZ2,
ZMPSTE24, ZMYM2, ZMYM6, ZMYND10, ZMYND11, ZMYND12, ZMYND19, ZMYND8, ZNF100, ZNF101, ZNF106, ZNF107, ZNF12, ZNF133, ZNF134, ZNF138, ZNF14, ZNF143, ZNF146, ZNF165, ZNF17, ZNF174, ZNF175, ZNF18, ZNF182,
ZNF185, ZNF189, ZNF19, ZNF195, ZNF2, ZNF20, ZNF205, ZNF207, ZNF213, ZNF213-AS1, ZNF215, ZNF219, ZNF22-AS1, ZNF226, ZNF232, ZNF232-AS1, ZNF235, ZNF236, ZNF236-DT, ZNF248, ZNF251, ZNF252P, ZNF252P-AS1, ZNF26, ZNF260,
ZNF263, ZNF264, ZNF266, ZNF267, ZNF271P, ZNF274, ZNF276, ZNF277, ZNF28, ZNF280D, ZNF281, ZNF286A, ZNF292, ZNF3, ZNF302, ZNF304, ZNF318, ZNF319, ZNF322, ZNF326, ZNF329, ZNF331, ZNF337, ZNF337-AS1, ZNF34,
ZNF345, ZNF346, ZNF35, ZNF350, ZNF354A, ZNF365, ZNF367, ZNF37BP, ZNF382, ZNF383, ZNF384, ZNF385A, ZNF391, ZNF394, ZNF396, ZNF408, ZNF41, ZNF410, ZNF416, ZNF419, ZNF420, ZNF426, ZNF426-DT, ZNF429, ZNF43,
ZNF431, ZNF433-AS1, ZNF436, ZNF436-AS1, ZNF438, ZNF44, ZNF440, ZNF443, ZNF445, ZNF451, ZNF460, ZNF461, ZNF462, ZNF473, ZNF48, ZNF480, ZNF484, ZNF487, ZNF490, ZNF491, ZNF510, ZNF512B, ZNF514, ZNF518A, ZNF521,
ZNF524, ZNF527, ZNF543, ZNF548, ZNF549, ZNF555, ZNF557, ZNF558, ZNF561, ZNF561-AS1, ZNF562, ZNF563, ZNF564, ZNF565, ZNF566, ZNF566-AS1, ZNF569, ZNF570, ZNF573, ZNF574, ZNF575, ZNF577, ZNF579, ZNF580, ZNF581,
ZNF584, ZNF585B, ZNF587, ZNF587B, ZNF589, ZNF593, ZNF594, ZNF594-DT, ZNF596, ZNF598, ZNF606, ZNF606-AS1, ZNF609, ZNF611, ZNF613, ZNF616, ZNF622, ZNF623, ZNF628, ZNF638, ZNF639, ZNF641, ZNF646, ZNF649, ZNF649-AS1,
ZNF652, ZNF652-AS1, ZNF653, ZNF654, ZNF655, ZNF664, ZNF668, ZNF669, ZNF670, ZNF670-ZNF695, ZNF671, ZNF672, ZNF674, ZNF674-AS1, ZNF675, ZNF678, ZNF680, ZNF684, ZNF687, ZNF691, ZNF691-DT, ZNF692, ZNF692-DT, ZNF7, ZNF700,
ZNF704, ZNF706, ZNF71, ZNF710, ZNF721, ZNF724, ZNF736, ZNF74, ZNF747, ZNF761, ZNF764, ZNF766, ZNF768, ZNF770, ZNF774, ZNF775, ZNF778, ZNF778-DT, ZNF780B, ZNF784, ZNF790, ZNF791, ZNF799, ZNF8, ZNF8-DT,
ZNF8-ERVK3-1, ZNF821, ZNF823, ZNF833P, ZNF839, ZNF843, ZNF850, ZNF850-DT, ZNF865, ZNF878, ZNF879, ZNF91, ZNFX1, ZNHIT1, ZNHIT2, ZNHIT3, ZNRD2, ZNRF1, ZNRF2, ZNRF3, ZRANB2, ZRANB2-DT, ZRANB3, ZRSR2, ZSCAN12,
ZSCAN16, ZSCAN16-AS1, ZSCAN20, ZSCAN21, ZSCAN23, ZSCAN25, ZSCAN29, ZSCAN30, ZSCAN31, ZSCAN32, ZSCAN9, ZSWIM1, ZSWIM6, ZSWIM8, ZSWIM9, ZW10, ZWILCH, ZYX, ZZEF1, ZZZ3
